Organism: Rattus norvegicus
Source: Gene Ontology annotations
Aspect: cellular component
Evidence codes: IEA electronic annotation; ISO sequence orthology

Genes annotated directly (3):
- Adam8 (ADAM metallopeptidase domain 8): located in, IEA; ISO
- Camp (cathelicidin antimicrobial peptide): located in, IEA; ISO
- Stxbp3 (syntaxin binding protein 3): located in, IEA; ISO

Genes annotated directly: located in, ISO (10):
Snap23 Anxa3 Ltf Stxbp2 Anxa11 Olfm4 Crisp3 Stx3 Clcn3 Stx4

Further genes annotated to more specific terms (1):
- Vamp1 (vesicle-associated membrane protein 1)

GO term: specific granule
Granule with a membranous, tubular internal structure, found primarily in mature neutrophil cells. Most are released into the extracellular fluid. Specific granules contain lactoferrin, lysozyme, vitamin B12 binding protein and elastase.
Identifier: GO:0042581
Synonyms: secondary granule
Parent terms: is a secretory granule
Child terms with annotated genes: specific granule membrane (1)
